GO term: negative regulation of endoplasmic reticulum calcium ion concentration
Species: Drosophila melanogaster
Database: Gene Ontology annotations
Description: Any process that decreases the concentration of calcium ions in the endoplasmic reticulum.
Identifier: GO:0032471
Synonyms: endoplasmic reticulum calcium ion concentration reduction; ER calcium ion concentration reduction; reduction of calcium ion concentration in endoplasmic reticulum; reduction of calcium ion concentration in ER; reduction of endoplasmic reticulum calcium ion concentration; reduction of ER calcium ion concentration
Parent terms: is a endoplasmic reticulum calcium ion homeostasis
Aspect: biological process
Evidence codes: IBA biological aspect of ancestor; IDA direct assay

Genes annotated directly (1):
- THADA (THADA): involved in, IDA PMID:28399403; IBA
